Disease: Chloramphenicol Toxicity
Species: Homo sapiens
Database: Rat Genome Database disease ontology annotations
Identifier: DOID:9003898
Synonyms: chloramphenicol-induced anemia
Parent terms: is a Drug-Related Side Effects and Adverse Reactions
Evidence codes: IAGP association of genotype and phenotype

Genes annotated directly (1):
- MT-RNR2 (mitochondrially encoded 16S RNA): IAGP from ClinVar
